PFOCR Pathways 2023
Organism: Homo sapiens
Source: Enrichr
Each entry lists genes read from a pathway figure of a published paper.

PMC5474494 F2: SYK, PIR, IRAK4, TREM2, CDC42
PMC5474932 F1: MVK, IPMK, MVP, KLHL27, LSS, ARAF
PMC5476461 F4: MTHFD2, PSAT1, SHMT2, MTHFD1L, PHGDH, SLC7A11, GCLM, PSPH
PMC5477576 F3: FAS, TRADD, FADD, TAB3, TAB2, BID
PMC5477652 F1: SP1, CDK6, CDK4, GRB2, MTOR, SHE
PMC2694487 F5: LFNG, PSENEN, GPR37, ACE, YKT6, UBE2G2, PSEN2, SNCA
PMC5479446 F1: XBP1, XIAP, TRAF2, ATF6, ATF4
PMC3241690 F7: TGFB1, SMAD3, SMAD2, SMAD4, NFIC, SMURF2, SMURF1
PMC5480057 F4: ESRRB, SOX2, NANOG, KLF4, FGF4, FGF5
PMC3953959 F6: TF, KEAP1, TRF, ATM, TP53, MDM2
PMC5481368 F1: ACBD7, POMC, NDN, NPY, MC4R, AGRP
PMC5481559 F14: SMAD3, HYAL1, HYAL3, HAS2, NOX4
PMC5482702 F2: EGF, TPO, MYC, VHL, PTEN, FGF2
PMC5482757 F1: RHEB, PTEN, TSC2, TSC1, RICTOR, PDK1, MTOR
PMC5482757 F2: RHEB, BDNF, DDIT4, PTEN, PDCD4, TSC2, TSC1
PMC5482757 F3: RHEB, BDNF, DDIT4, CAB39, PTEN, PDCD4, TSC2, TSC1
PMC5482757 F4: RHEB, DROSHA, PTEN, TSC2, TSC1, MDM2
PMC6266939 F1: TAFAZZIN, ILK, CDK1, AMOT, SAV1
PMC5482974 F3: ADAM17, PACS2, SYK, FURIN, PACS1, ARF6
PMC5482974 F4: EGF, ADAM17, PACS2, BAX, ATM, SIRT1, BID
PMC5483433 F2: TGFB1, SMAD3, SMAD2, SMAD5, LTBP1
PMC5484415 F6: ARF1, SLC1A5, SLC38A9, GLS, MTOR
PMC5485291 F2: RHEB, MLST8, PTEN, TSC2, RICTOR, EIF4E, MTOR, ATG13
PMC5485329 F3: NOX4, TSC2, ULK1, TSC1, MTOR
PMC5485420 F10: GRIN2A, CACNA1B, NOS1, MAPK1, RORA, GRM1
PMC5485763 F2: BAD, TIMP3, KDR, PTEN, PDCD4, CSK, MTOR, RAF1
PMC5486142 F2: PPARA, PTEN, ADIPOR1, PDK1, ADIPOR2, APPL1
PMC5486146 F1: RET, PAX8, CTNNB1, TP53, PTEN, BRAF
PMC4066235 F7: CASP8, CASP9, CASP7, BAX, FADD, MCL1
PMC5486401 F2: RELA, TRADD, BAX, FADD, RELB
PMC5486846 F1: XIAP, TRADD, FADD, TNF, BID, NAIP, NAIP2
PMC5487013 F7: WIF1, BAMBI, LRP6, LRP5, NOTUM, SOST, CER1
PMC5487527 F3: YTHDF1, FTO, YTHDF2, METTL14, YTHDF3, ALKBH5, METTL3
PMC5487699 F2: ATG3, PINK1, LRRK2, ATG10, ATG7, ATG5, ATG12
PMC5487892 F3: PCNA, POLE, ETAA1, CDC45, MRC1, RAD17, DNA2
PMC5488012 F1: SRC, CDH5, STAT3, NOX4, HIF1A, NOX1
PMC5488809 F2: IDH1, PIK3CA, TERT, IDH2, ATRX, TP53, PTEN, MMUT
PMC5489427 F2: CCR2, LYN, CCL12, IRF5, IRF8, CCL2, EIF4E, MDM2
PMC5489563 F1: C5, C1S2, C1S1, C1S, TEP1, TCN1, VTN, C3
PMC5490158 F4: NPPB, COL11A1, CCL2, AHR, CX3CL1
